# CHEMBL589341

Organism: Homo sapiens
Source: DSigDB
Evidence: ChEMBL activity

Targets (1):
- GBA1 (glucosylceramidase beta 1)
